Organism: Homo sapiens
Source: Enrichr library Rare Diseases GeneRIF ARCHS4 Predictions
Set type: genes associated with a disease
Resource: https://www.ncbi.nlm.nih.gov/gene/about-generif

Genes (200):
ABTB1, AC018755.18, ACP5, ACSL1, ADA2, ADAM8, ADAP2, ADGRE2, ADGRG3, ALOX5, AMPD3, AOAH, AP5B1, APOBR, APOC1, AQP9, ARAP1, ARRB2, ATP6V1B2, BCL3, BCL6, C1QA, C1QC, C2, C3AR1,
C5AR1, CAPG, CCR1, CCR5, CD14, CD163, CD300LB, CD4, CD68, CD84, CEACAM3, CEBPB, CFB, CFP, CHST15, CLEC4E, CLEC7A, CMKLR1, CPPED1, CREG1, CSF1R, CSF2RB, CSF3R, CTSB, CTSD,
CTSL, CTSS, CTSZ, CXCL16, CXCR1, CXCR2, CYBB, CYP27A1, CYP4F3, CYTH4, EFHD2, EMILIN2, EVI2B, FAM157A, FCER1G, FCGR1BP, FCGR3A, FCGRT, FFAR2, FGR, FLVCR2, FMNL1, FOLR2, FPR1, FPR2,
FPR3, FUCA1, GAA, GLT1D1, GMIP, GPR84, GPSM3, GRN, HCK, HK3, HRH2, ICAM1, IFI30, IFNGR2, IGSF6, IL10RB, IL17RA, IL1R2, IL6R, ITGAM, ITGAX, ITM2B, LAPTM5, LGMN, LILRA2,
LILRA5, LILRA6, LILRB2, LILRB3, LILRB4, LILRB5, LITAF, LRG1, LRRC25, LY96, LYN, MAFB, MAN2B1, MEFV, MGAT1, MMP19, MMP25, MMP9, MOB3C, MSRB1, MX2, MXD1, MYO1F, NADK, NAMPT,
NCF1, NCF1B, NCF1C, NCF2, NCF4, NFAM1, NINJ1, NLRC4, NOD2, NPC2, NPL, OSCAR, P2RY13, PIK3R5, PILRA, PLAUR, PLBD1, PLEKHO2, PPM1M, PRKCD, PROK2, PSAP, PTAFR, R3HDM4, RAB7B,
RASGRP4, RHOG, RNASE1, RNF149, RNF19B, RXRA, SDS, SECTM1, SIGLEC1, SIGLEC14, SIGLEC5, SIGLEC9, SIRPA, SIRPB1, SIRPB2, SLC11A1, SLC15A3, SLC43A2, SLC49A3, SLC8B1, SMAP2, SPHK1, SPI1, SQOR, STAB1,
STK40, STX11, STXBP2, TBXAS1, TCIRG1, THEMIS2, TLR1, TLR4, TLR8, TMEM127, TNFAIP2, TNFRSF10C, TNFRSF1A, TNFRSF1B, TOM1, TREM1, TYMP, TYROBP, VASP, VNN2, VSIG4, VSIR, WAS, ZBED10P, ZDHHC18

Gene set: Chondrocalcinosis 1
